Gene set: MP_ABNORMAL_AUTOPOD_SIZE
Species: Mus musculus
Database: MSigDB 2026.2.Mm, Mammalian Phenotype Ontology
Description: anomaly in the size of the distal elements of the limb
Exact source: MP:0014290

Members (15):
- Lrp4 (low density lipoprotein receptor-related protein 4)
- Gas1 (growth arrest specific 1)
- Arsb (arylsulfatase B)
- Nsdhl (NAD(P) dependent steroid dehydrogenase-like)
- Acan (aggrecan)
- Idua (iduronidase, alpha-L)
- Sfrp2 (secreted frizzled-related protein 2)
- Chsy1 (chondroitin sulfate synthase 1)
- Rdh10 (retinol dehydrogenase 10 (all-trans))
- Slc10a7 (solute carrier family 10 (sodium/bile acid cotransporter family), member 7)
- Wnt5a (WNT family member 5A)
- Gdf5 (growth differentiation factor 5)
- Col2a1 (collagen, type II, alpha 1)
- Hmga2 (high mobility group AT-hook 2)
- Pstpip2 (proline-serine-threonine phosphatase-interacting protein 2)
